# MITOCHONDRIAL METABOLISM DISEASE

Organism: Homo sapiens
Source: Enrichr library Jensen DISEASES Curated 2025
Set type: genes associated with a disease
Resource: http://diseases.jensenlab.org/

Genes (114):
SLC25A19 POLG PDSS2 COX15 COQ7 PDHX SCO2 MTFMT NDUFA9 NDUFS7 PPA2 NDUFAF1 ELAC2 COA5 COX10 TTC19 FASTKD2 NDUFB10 NDUFV2 SLC19A3 COX14 ACAD9 COXFA4 COX5A ETHE1
COA8 COA7 BTD TMEM126B NDUFS6 PDHB GFM2 PDSS1 GFM1 NDUFS2 NDUFB9 COX20 TRMU CYC1 TWNK SDHAF1 COX8A TIMMDC1 SDHA NDUFS8 COQ8A UQCRB NDUFB11 NDUFAF4 TYMP
NDUFA11 NDUFA2 NDUFAF5 NDUFS3 BOLA3 COQ8B NDUFA10 NFU1 NDUFA12 COX6B1 COQ4 NARS2 SERAC1 FOXRED1 BCS1L TSFM NDUFB3 NDUFAF2 UQCRC2 PET100 LRPPRC COQ2 FARS2 EARS2 NDUFS4
UQCC2 MPV17 SUCLG1 PET117 NDUFV1 ECHS1 FBXL4 SUCLA2 COA3 LIPT1 SURF1 GTPBP3 NUBPL MRPL39 NDUFAF3 DLD COA6 NDUFA13 NDUFAF6 NDUFA1 AIFM1 PDHA1 TPK1 TACO1 DLAT
HIBCH TIMM8A RRM2B COQ6 UQCRQ COQ9 PNPT1 IARS2 SCO1 TK2 LIAS LYRM7 DGUOK NDUFS1
